# GOBP_RAC_PROTEIN_SIGNAL_TRANSDUCTION

Organism: Mus musculus
Source: MSigDB 2026.2.Mm, GO biological process

Rac protein signal transduction

Members (64):
Abi2, Agrn, Aif1, Als2, Arap3, Arf6, Arhgap17, Arhgap24, Arhgap44, Auts2, Brk1, Cadm4, Camk2d, Ccl19, Ccr7, Cdh13, Cdkl5, Crk, Crkl, Cyfip1, Dag1, Dbnl, Dnm2, Dock2, Dock5,
Dock7, Dok7, Dynlt1b, Elmo1, Eps8, Eps8l1, Eps8l2, Farp1, Farp2, Fnta, Gabarap, Garre1, Kbtbd6, Kbtbd7, Kras, Lama1, Lrp4, Musk, Nckap1, Nf1, Nisch, Ogt, Pik3cb, Pik3cg, Rac1,
Rac3, Rasgrf1, Rhog, Rhou, Rtn4, Sh3bp1, Src, Ssx2ip, Stmn3, Tiam1, Tns3, Wasf1, Wasf2, Wnt5a

Exact source: GO:0016601
